# B-H2 (BarH2)

Organism: Drosophila melanogaster
Source: GTRD 18.06
Method: at least one ChIP-seq meta-cluster of the factor in the promoter, -1000 to +100 bp from the transcription start site

Bound genes (4):
CG13016 CG13018 CG5098 CG5757
